Organism: Mus musculus
Source: Enrichr library MGI Mammalian Phenotype Level 4 2024
Set type: genes associated with a phenotype
Resource: http://www.informatics.jax.org/

Genes (66):
Matr3, Rack1, Hsp90b1, Gmppb, Atp6v0a1, Bub1b, Pole, Tsen54, Atxn10, Tmem41b, Usp16, Noc4l, Ndrg3, Uba3, Mcm10, a, Dut, Dapk3, Skic2, Atad3a, Hdhd2, Ap2s1, Metrn, Mettl16, Gpi1,
Polr3g, Surf4, Tbc1d14, Mtch2, Pik3c3, Arhgap29, Bap1, Qki, Usp7, Iscu, Ptpmt1, Ugcg, Pcbp1, Lin9, Spint2, Pmpcb, Alas1, Setdb1, Dnaaf5, Ino80, Tada3, Brca1, Tpm1, Gpx4, Sox2,
Dab2, Sec24c, Unc45b, Mettl3, Chchd4, Smg1, Eomes, Pi4ka, Dpy30, Zbtb24, Sco2, SLC2A14, Vps13d, Rexo2, Pou2f1, Ppp1r10

Gene list: Embryonic Lethality Between Implantation And Placentation, Complete Penetrance MP:0011095
